positive regulation of transforming growth factor beta1 production
Sus scrofa, Gene Ontology annotations

Any process that activates or increases the frequency, rate, or extent of production of transforming growth factor-beta1.

Identifier: GO:0032914
Synonyms: positive regulation of TGF-B1 production; positive regulation of TGFB1 production; up regulation of transforming growth factor-beta1 production; up-regulation of transforming growth factor-beta1 production; upregulation of transforming growth factor-beta1 production
Parent terms: is a regulation of transforming growth factor beta1 production; is a positive regulation of transforming growth factor beta production
Regulates: positively regulates transforming growth factor beta1 production
Aspect: biological process
Evidence codes: IEA electronic annotation

Genes annotated directly (2):
- ATP6AP2 (ATPase H+ transporting accessory protein 2): involved in, IEA
- LUM (lumican): involved in, IEA
